Organism: Homo sapiens
Source: Enrichr library Rummagene transcription factors
Set type: gene sets mined from supplementary tables of open-access papers
Resource: https://rummagene.com/

Genes (23):
- HBA2 (hemoglobin subunit alpha 2)
- CARMIL2 (capping protein regulator and myosin 1 linker 2)
- HBA1 (hemoglobin subunit alpha 1)
- SNAP25 (synaptosome associated protein 25)
- TMEM145 (transmembrane protein 145)
- TMEM198 (transmembrane protein 198)
- CPLX1 (complexin 1)
- SYP (synaptophysin)
- VGF (VGF nerve growth factor inducible)
- GOLGA7B (golgin A7 family member B)
- PGBD5 (piggyBac transposable element derived 5)
- BSN (bassoon presynaptic cytomatrix protein)
- DISP2 (dispatched RND transporter family member 2)
- RUNDC3A (RUN domain containing 3A)
- MAPK8IP2 (mitogen-activated protein kinase 8 interacting protein 2)
- MMP24 (matrix metallopeptidase 24)
- AP3B2 (adaptor related protein complex 3 subunit beta 2)
- CHGB (chromogranin B)
- SCAMP5 (secretory carrier membrane protein 5)
- RTN2 (reticulon 2)
- STMN3 (stathmin 3)
- KCNB1 (potassium voltage-gated channel subfamily B member 1)
- CPLX2 (complexin 2)

Set: PMC2883591-pgen.1000979.s003.xls-NRSF GENELISTS WitOut GeneSig g-Unnamed 3 REST
Study: PMC2883591
